# overnutrition

Organism: Homo sapiens
Source: Harmonizome dataset DISEASES Experimental Gene-Disease Association Evidence Scores
Set type: disease
Association: gene-disease associations by integrating evidence from experimental studies
Measurement: genetic association by data aggregation from genome-wide association and other genetic association studies

Updated outdated UMLS CUI. (Human Disease Ontology, DOID_654)

Genes (136):
CETP, COBLL1, RSPO3, ZPR1, VEGFA, SPC25, G6PC2, TBX15, NFE2L3, LIPC, GCKR, DNM3, PIGC, ITPR2, LIN7C, ADAMTS9, GNPDA2, MTNR1B, HOXC13, LPL, GCK, TFAP2B, MLXIPL, ZNRF3, SH2B1,
CAMK2B, APOB, EDC4, KCNMA1, NISCH, ABCA1, NR1H3, FTO, OLFM4, CPEB4, HOXB5, MTCH2, MSRA, PAX5, TOMM40, MICB, KCTD15, RPS17P5, SLC30A10, GALNT2, PPP4R3B, NCAM2, NRXN3, MRPS22, NEGR1,
SPRY2, ASAH1, PKHD1, CHD2, GDAP1, INHBB, TBCE, ARG1, NPC1, BCDIN3D, FADS2, SOX6, FADS1, TMEM258, PCDH9, TCF7L2, LHFPL3, TTC28, WWOX, ZNF248, EML6, ENG, SV2C, CMYA5, ITPR3,
ALPK1, ATP2A1, STK33, MAP1A, CDH12, FAIM2, CAMK1G, DARS1, SFRP2, STOML3, EIF4E3, HERPUD1, EXOC4, HOXB1, SAMD13, ANKDD1B, MDFIC, LRRFIP1, COL21A1, MEX3B, PKP1, RARB, FBN2, ANO3, APOC1,
LCT, KDM4C, MACROD2, RFTN1, NAALADL2, RGS6, PALD1, DIRAS2, PFKP, OVCH2, HDAC4, ARHGAP12, MLN, ST3GAL1, PKMYT1, THEMIS, DYRK1A, MC4R, TRUB2, GIT2, KCTD8, IFITM8P, LIPA, FAT1, IFIT1,
CYB5R2, NRXN1, INO80D, POC5, ENPP2, HCN4, SHOC1, CRTAC1, CFAP418, SACK1B, HOXB3
